Conjunctivitis
Homo sapiens, Harmonizome dataset CTD Gene-Disease Associations

Conjunctivitis is a conjunctival disease described as a inflammation of the conjunctiva, the outermost layer of the eye and the inner surface of the eyelids, which is most commonly due to an allergic reaction or an infection (usually viral, but sometimes bacterial. Fungal infections are rare and occur mainly in people who use corticosteroid eye drops for a long time or have eye injuries involving vegetable matter. Newborns are particularly susceptible to eye infections, which they acquire from organisms in the mother's birth canal (neonatal conjunctivitis. (Human Disease Ontology, DOID_6195)

Link: http://ctdbase.org/detail.go?type=disease&acc=MESH:D003231
Set type: disease
Association: gene-disease associations by manual literature curation
Measurement: association by literature curation

Genes (290):
SOD2, IL6, PTGS2, BCL2, IL1B, TNF, BAX, CDKN1A, S100A9, CXCL8, CASP3, H2AX, RELA, CCND1, CASP8, CCL2, PARP1, CAT, RB1, GSTP1, ABCB1, PTGS1, FAS, CCL3, C3,
MMP9, DDIT3, BIRC5, HSPA8, NFKB1, TP53, GSTM1, TNFSF10, IL1A, F3, NQO1, PPARG, NFKBIA, TGFB1, CAV1, TNFRSF10B, ABCC1, CCL5, S100A4, SPON1, VEGFA, IGFBP3, HMOX1, CCL11, NOS2,
CDKN1B, BMP4, BCL2L1, IL10, VCAM1, CASP9, MCL1, PLA2G4A, FOS, PCNA, THBS1, ANXA2, STAT3, CCNG1, ALB, ANXA1, PRC1, GCLM, ATF3, CSF2, FN1, EGFR, MAPK3, CD44, JUN,
MAPK1, GSR, MMP3, MAPK8, PLAU, TNC, CXCL5, SPP1, TFAP2A, MYC, SOD1, IFNG, GADD45A, CYP1A2, SLC2A1, ICAM1, MMP1, IL18, GDF15, TLR4, CLU, CCL7, APP, CEBPB, GCLC,
GUCY1B1, EGR1, ABCG2, RAD51, S100A8, TAC1, RHOA, ADM, CXCL10, LHB, IGF1, CCNE1, PPARA, AGT, ANGPTL4, NOS3, IL1RN, EDNRB, IL4, MAPK14, GPX1, CXCL1, HSP90AA1, CXCL2, AKT1,
CP, GATA3, F2, TYMS, DNAJA1, SERPINB2, UNG, GHR, CCNB1, COL1A1, GSTT1, MAP2K1, PLIN2, TNFRSF1B, HSPA4, CCN2, PLAT, LMNA, APOE, FCGR2A, TFRC, HRAS, CH25H, EDN1, STAR,
CHI3L1, SRGN, IGFBP5, MPO, EDNRA, HSPA1A, HSPB1, CCL20, HBEGF, POR, SAA3P, CASP6, PTGIS, BID, MAPK9, GPX2, MMP2, BBC3, KRT18, LMCD1, FBLN1, PSMA4, DFFA, SERPINA3, PTPRC,
RRM2, TGM1, HTRA1, CYP1B1, COL3A1, BDNF, RFC3, HSPA1B, BAK1, CNR1, AREG, CEACAM1, DBP, CXCR4, CTSB, LCN2, F7, DUSP4, BTG2, ATF4, AKAP12, TIMP1, AOX1, KIF23, TYMP,
CASP7, CFD, SESN1, IFIT1, COL1A2, CXCL12, FASLG, NR3C1, IL13, HERPUD1, AKT2, DKK1, IL33R, KLK6, THBD, IL1R2, NFIL3, TNFRSF1A, MARCKS, CD38, FSHB, NGF, MKI67, SERPINE1, FLRT2,
ANXA3, TNFRSF10A, GAPDH, BAD, CKB, G0S2, ATF2, CD93, ARG2, NOX4, XIAP, UBE2C, HPGD, ALDH1A1, ODC1, DUSP1, EEF2, MDM2, KCTD12, INHBA, CYP1A1, F2R, CD28, TK1, TAGLN,
PTPRG, CTSL, FDFT1, IRF6, TTN, ADCY7, GADD45G, KLF6, PRNP, CCNA2, RASA1, GNE, CD4, LGALS3, PDGFRB, FANCI, CCL19, HSD17B12, ERBB4, BNIP3, CDK2, ADAMTS8, TNFAIP3, DCT, RGS1,
SIGLEC1, TIMP3, TNFRSF11B, COL4A2, DNAJA2, APAF1, TRIM2, MRAS, RPS27L, ID3, UGT1A1, CYBB, NBN, CHUK, IL2RB
